axonal transport of mitochondrion (GO:0019896)
Danio rerio, FishEnrichr library GO Biological Process GeneRIF Predicted zscore

Set type: genes predicted for the term from their co-expression with genes already linked to it

Genes (58):
- hsp70.3 (heat shock cognate 70-kd protein, tandem duplicate 3)
- msi2b (musashi RNA-binding protein 2b)
- fzd3a (frizzled class receptor 3a)
- zic3 (zic family member 3 heterotaxy 1 (odd-paired homolog, Drosophila))
- popdc1 (popeye domain cAMP effector 1)
- lurap1 (leucine rich adaptor protein 1)
- cap2 (cyclase associated actin cytoskeleton regulatory protein 2)
- atp6v0cb (ATPase H+ transporting V0 subunit cb)
- pth4 (parathyroid hormone 4)
- gnb5b (G protein subunit beta 5b)
- atp6v1h (ATPase H+ transporting V1 subunit H)
- epha4b (eph receptor A4b)
- cntn1b (contactin 1b)
- celf2 (cugbp, Elav-like family member 2)
- plxna3 (plexin A3)
- ndrg4 (NDRG family member 4)
- sema6a (sema domain, transmembrane domain (TM), and cytoplasmic domain, (semaphorin) 6A)
- sulf2b (sulfatase 2b)
- slc4a3 (solute carrier family 4 member 3)
- abcc5 (ATP binding cassette subfamily C member 5)
- asic1a (acid sensing ion channel subunit 1a)
- pcdh15a (protocadherin-related 15a)
- appb (amyloid beta precursor protein b)
- apc (APC regulator of WNT signaling pathway)
- clcn2b (chloride voltage-gated channel 2b)
- popdc2 (popeye domain cAMP effector 2)
- homer1b (homer scaffold protein 1b)
- hipk2 (homeodomain interacting protein kinase 2)
- mapk8ip3 (mitogen-activated protein kinase 8 interacting protein 3)
- dner (delta/notch like EGF repeat containing)
- cdk5r1b (cyclin dependent kinase 5, regulatory subunit 1b (p35))
- lhx9 (LIM homeobox 9)
- atp6v1b2b (ATPase H+ transporting V1 subunit B2b)
- per2 (period circadian clock 2)
- elavl4 (ELAV like RNA binding protein 4)
- gpr151 (G protein-coupled receptor 151)
- dkk3a (dickkopf WNT signaling pathway inhibitor 3a)
- irx3b (iroquois homeobox 3b)
- slc4a1b (solute carrier family 4 member 1b (Diego blood group))
- kidins220b (kinase D interacting substrate 220b)
- onecut1 (one cut homeobox 1)
- ldb2a (LIM domain binding 2a)
- stmn4 (stathmin-like 4)
- dmxl2 (Dmx like 2)
- ntrk2b (neurotrophic tyrosine kinase, receptor, type 2b)
- snap25a (synaptosome associated protein 25a)
- nsfa (N-ethylmaleimide-sensitive factor a)
- tcf7l2 (transcription factor 7 like 2)
- hsp90aa1.2 (heat shock protein 90 alpha family class A member 1, tandem duplicate 2)
- sim1a (SIM bHLH transcription factor 1a)
- zic1 (zic family member 1 (odd-paired homolog, Drosophila))
- lgr4 (leucine rich repeat containing G protein-coupled receptor 4)
- fez1 (fasciculation and elongation protein zeta 1 (zygin I))
- clstn1 (calsyntenin 1)
- cplx2a (complexin 2a)
- appa (amyloid beta precursor protein a)
- nr5a1a (nuclear receptor subfamily 5, group A, member 1a)
- kif1b (kinesin family member 1B)
